Gene set: PMC6371002 F2
Species: Homo sapiens
Database: Enrichr library PFOCR Pathways 2023
Study: PMC6371002
Set type: genes read from a pathway figure of a published paper
Resource: https://pfocr.wikipathways.org/

Genes (10):
BMPR2, TGFBR2, HFE, SMAD4, HAMP, SMAD5, SMAD3, SMAD1, SMAD2, TFR2
